Organism: Xenopus tropicalis
Source: Gene Ontology annotations
Aspect: molecular function
Evidence codes: IBA biological aspect of ancestor; IEA electronic annotation

Genes annotated directly: enables, IEA (4):
- acp1 (acid phosphatase 1)
- ptpn12
- ptpn18
- ptpn22

Genes annotated directly: enables, IBA (6):
- LOC100486059 (uncharacterized LOC100486059)
- ptpn1
- ptpn11
- ptpn11b
- ptpn2
- ptpn6

GO term: non-membrane spanning protein tyrosine phosphatase activity
Catalysis of the reaction: non-membrane spanning protein tyrosine phosphate + H2O = non-membrane spanning protein tyrosine + phosphate.
Identifier: GO:0004726
Parent terms: is a protein tyrosine phosphatase activity
